# chemical compound excretion: increased (N,N'-diformyldityrosine)

Organism: Saccharomyces cerevisiae S288C
Source: Saccharomyces Genome Database phenotype annotations

Genes whose perturbation gives this phenotype (3):
- DTR1 (Dtr1p): misexpression, classical genetics PMID:12455697
- QDR1 (multidrug transporter): misexpression, classical genetics PMID:12455697
- QDR2 (cation transporter): misexpression, classical genetics PMID:12455697

Parent terms: is a chemical compound excretion: increased
